microRNA set: KMO
Species: Homo sapiens
Database: miEAA, miRTarBase mature

microRNAs (8):
- hsa-miR-4803
- hsa-miR-106a-3p
- hsa-miR-6793-3p
- hsa-miR-302f
- hsa-miR-302c-5p
- hsa-miR-502-3p
- hsa-miR-501-3p
- hsa-miR-3143
